actin monomer binding
Homo sapiens, Harmonizome dataset GO Molecular Function Annotations

Interacting selectively and non-covalently with monomeric actin, also known as G-actin. (Gene Ontology, GO_0003785)

Link: http://amigo.geneontology.org/amigo/term/GO:0003785
Set type: molecular function
Association: gene-molecular function associations from curated gene annotations
Measurement: association by literature curation

Genes (19):
- LIMA1 (LIM domain and actin binding 1)
- PFN2 (profilin 2)
- MTSS1 (MTSS I-BAR domain containing 1)
- TMSB10 (thymosin beta 10)
- COBL (cordon-bleu WH2 repeat protein)
- TMSB4X (thymosin beta 4 X-linked)
- TWF1 (twinfilin actin binding protein 1)
- NOS3 (nitric oxide synthase 3)
- MYL2 (myosin light chain 2)
- MYL4 (myosin light chain 4)
- PRKCE (protein kinase C epsilon)
- MYL3 (myosin light chain 3)
- ABL1 (ABL proto-oncogene 1, non-receptor tyrosine kinase)
- LMOD3 (leiomodin 3)
- PKNOX2 (PBX/knotted 1 homeobox 2)
- MRTFA (myocardin related transcription factor A)
- TWF2 (twinfilin actin binding protein 2)
- TMSB4Y (thymosin beta 4 Y-linked)
- ABL2 (ABL proto-oncogene 2, non-receptor tyrosine kinase)
